# ZNF563 (zinc finger protein 563)

Organism: Homo sapiens
Source: ChEA3 tissue library, lymphatic
Content: genes co-expressed with the factor in samples of this tissue

Co-expressed genes (300):
TMEM213, ERN2, ZNF716, PIGHP1, C1orf167, GPR157, SYN3, AC006014.8, CCDC198, KIF3A, RP11-453N18.1, HRH4, PLEKHA3P1, PGPEP1L, VN1R2, ATP8A2P2, RPL7P32, RP11-177C12.1, OR7D2, TMEM169, G6PC2, RP11-488C13.1, RP11-290L1.4, MTND5P24, WIZP1,
RP4-778K6.1, CAMK1D, HNRNPA3P4, RP11-39C10.1, MXRA5Y, LPGAT1, MTCO1P2, XXBAC-BPG541D20.6, AC005488.11, MSS51, TCEA1P4, XXBAC-BCX360G3.2, XXBAC-BPG554J19.2, RP11-438L7.3, RAB1C, KRT8P48, TAGLN2P1, AC007229.3, NUS1P1, CTD-2006C1.13, NIFKP4, IMPG2, TESMIN, AGBL3, CCDC74BP1,
RP11-326A19.5, ASPDH, CYP4F22, MDGA1, ERVFRD-3, ANKRD34A, CDSN, SYS1-DBNDD2, RP11-124D2.7, MCEMP1, ASB18, RPL5P4, RP11-104G3.7, LIPN, EPM2A, ZNF624, URAHP, HSD17B1, TTC39A, ZNF684, FAM120AOS, GALNT17, NPM1P33, MIEF2, IGLV1-36,
RLIMP2, ZSCAN22, SLC35E1, KREMEN1, GAS2, AC069368.3, STAG3L1, DORIP1, SLC49A4, PSTK, ZNF197, DOK7, SMIM1, ACBD7, CH17-64J14.4, FFAR2, COL9A1, FOXF2, RP11-648O15.1, CLN8, SLC36A4, PLPPR3, POMT2, RASGRP4, RIT1,
RPLP0P2, DOCK8-AS1, MRPL37P1, DSTYK, MFAP1, LLNLF-173C4.1, CWF19L2, FAABTP, TMC7, SAC3D1, TMEM91, DNAH7, RSPH4A, ACOT1, ZNF876P, ZNF738, SETD6, SMYD4, SIX3, GS1-124K5.12, LCN15, ELP4, DIPK1A, FRRS1L, MAVS,
GSTZ1, ZBTB6, SLC25A16, NPAS3, TPMTP1, RPL23AP7, GDPD1, ZNF606, BBIP1, CNR2, FBXW11, COQ7, DCAF6, REM2, TMED7-TICAM2, SLC16A12, LMTK2, DNAJC25, ATP13A3, UPB1, CCDC27, DIABLO, MTRNR2L13, SEMA5B, PRELID3A,
NOA1, KLHL2P1, GSTCD, CTD-2207L17.1, ZNF543, AGO4, GPR141, BTBD19, PRSS27, ADGRE4P, BHMT, RNF111, SDE2, EFCAB3, EGFLAM, ZNF699, CTR9, RP11-175P13.3, ZNF280C, PPP1R14D, NICN1, ZNF721, SPECC1L-ADORA2A, FOXK1, ENDOV,
KDM7A, ZNF554, OR5AK4P, RP11-124L9.6, KIF16B, ZBTB3, NXNL2, TYW1B, CTAGE8, PWWP2A, IFITM10, ZBTB7A, EMC8, HOXD4, C5AR1, ZNF658B, ZNF552, LRRC2, MYCBPAP, NOL9, TSGA10, GATD1, SLC26A8, ZNF611, STK40,
PDSS1, TLCD2, CIMAP1B, RP11-514O12.4, SERF1A, ZNF296, CMC2, EMC3-AS1, PHF21A, PDSS2, RPP14, EID2, ZNF675, CCNJ, BKGD, C1orf52, TATDN3, FBXW4, DIXDC1, ABAT, PGR, ZNF821, ZNF440, CEACAM22P, ARHGEF4,
IL6R, BTBD7, RP11-515E23.1, CYP2B7P, HAAO, BRD7P4, INSYN2A, CYP2R1, LRRN1, RNASEL, TMEM11, ZNF788P, ZNF681, ZIK1P1, KCTD18, CHST5, CNNM2, RP11-428G5.7, PLPP2, PGPEP1, TCP11L2, CYSLTR2, ZNF696, CH17-60O17.11, IGHVII-44-2D,
FTLP10, TMEM64, RP11-386I23.1, SUDS3, CLCF1, LEAP2, S1PR2, SAP30L, AC074141.3, ASB14, MANBA, TMEM134, ABC13-47656900H15.1, TPCN1, RAB3D, MPP4, ZNF439, RAB6B, RP11-308D16.2, TMEM170B, ZNF284, HNRNPA3P15, TREM1, FOXI3, PAIP1P1,
TP53I3, ST20, FAM197Y8, ZNF518B, ING1, CCT6A3P, RPL7P41, ALG9, SGTB, VRTN, OR7A17, MGAT4EP, CCDC62, NSD3, SPAST, PTAFR, ZNF430, P4HTM, NUCLEOLINP1, MTND4P23, HSF5, ESYT3, PNPLA5, PNLIPP1, OPN3
